# essential hypertension

Organism: Mus musculus
Source: Rat Genome Database disease ontology annotations
Evidence codes: IAGP association of genotype and phenotype; IMP mutant phenotype; ISO sequence orthology

A hypertension with no known cause. It is the most common type of hypertension.

Genes annotated directly (49):
- Ece1 (endothelin converting enzyme 1): ISO from CTD; ISO from OMIM; ISO from ClinVar PMID:25741868
- Phactr1 (phosphatase and actin regulator 1): susceptibility, ISO PMID:34758666
- Cybb (cytochrome b-245, beta polypeptide): ISO from CTD PMID:34453990
- Gnb3 (guanine nucleotide binding protein (G protein), beta 3): ISO from CTD; ISO PMID:23691120 | susceptibility, ISO from OMIM
- Tlr2 (toll-like receptor 2): ISO from CTD PMID:34453990
- Umod (uromodulin): ISO from ClinVar
- Fgfr2 (fibroblast growth factor receptor 2): sexual dimorphism, ISO PMID:31626954
- Ffar3 (free fatty acid receptor 3): ISO from CTD PMID:34453990
- Rgs5 (regulator of G-protein signaling 5): ISO from CTD; ISO from OMIM
- Aif1 (allograft inflammatory factor 1): ISO from CTD PMID:34453990
- Nppb (natriuretic peptide type B): ISO PMID:9350073
- Tlr4 (toll-like receptor 4): ISO from CTD PMID:34453990
- Il1b (interleukin 1 beta): ISO from CTD PMID:34453990
- Agtr1a (angiotensin II receptor, type 1a): ISO from CTD; ISO from OMIM; ISO from ClinVar PMID:16116425 | treatment, ISO PMID:18604484
- Atp1b1 (ATPase, Na+/K+ transporting, beta 1 polypeptide): ISO from CTD; ISO from OMIM
- Cat (catalase): ISO PMID:15735318
- Hmgb1 (high mobility group box 1): ISO from CTD PMID:34453990
- Gata5 (GATA binding protein 5): IAGP from MouseDO; IMP PMID:26617239
- Hcar2 (hydroxycarboxylic acid receptor 2): ISO from CTD PMID:34453990
- Slc12a3 (solute carrier family 12, member 3): ISO PMID:15480096 | severity, ISO PMID:15824464
- Ren1 (renin 1 structural): ISO PMID:1152295
- Rnls (renalase, FAD-dependent amine oxidase): ISO PMID:17216203
- Atp5pf (ATP synthase peripheral stalk subunit F6): ISO PMID:14654753
- Rarres2 (retinoic acid receptor responder (tazarotene induced) 2): ISO PMID:24047472
- Eln (elastin): IAGP from MouseDO
- Agt (angiotensinogen): ISO from ClinVar PMID:24452034
- Lcn2 (lipocalin 2): ISO PMID:22923545
- Ocln (occludin): ISO from CTD PMID:34453990
- Rbp4 (retinol binding protein 4, plasma): ISO PMID:31865725 | disease progression, ISO PMID:19556974
- Nos2 (nitric oxide synthase 2, inducible): ISO PMID:11702222
- Hsd11b1 (hydroxysteroid 11-beta dehydrogenase 1): susceptibility, ISO PMID:26671915
- Ptpn1 (protein tyrosine phosphatase, non-receptor type 1): susceptibility, ISO PMID:20101100
- Nos3 (nitric oxide synthase 3, endothelial cell): IAGP from MouseDO; ISO PMID:11394896; ISO from ClinVar PMID:25741868; 1 more
- Th (tyrosine hydroxylase): ISO from CTD PMID:34453990
- Atp2a2 (ATPase, Ca++ transporting, cardiac muscle, slow twitch 2): susceptibility, ISO PMID:20687374
- Tjp1 (tight junction protein 1): ISO from CTD PMID:34453990
- Cyba (cytochrome b-245, alpha polypeptide): ISO from CTD PMID:34453990
- Tnf (tumor necrosis factor): ISO from CTD PMID:34453990
- Havcr1 (hepatitis A virus cellular receptor 1): ISO PMID:22923545
- Caly (calcyon neuron-specific vesicular protein): ISO from CTD PMID:30753204
- Npr2 (natriuretic peptide receptor 2): ISO PMID:10082481
- Ptgis (prostaglandin I2 (prostacyclin) synthase): ISO from CTD; ISO from OMIM; ISO from ClinVar PMID:25741868
- Add1 (adducin 1): ISO from CTD; ISO from OMIM; ISO from ClinVar PMID:10523341
- Cyp3a13 (cytochrome P450, family 3, subfamily a, polypeptide 13): ISO from CTD | susceptibility, ISO from OMIM
- Ncf1 (neutrophil cytosolic factor 1): ISO from CTD PMID:34453990
- Grk4 (G protein-coupled receptor kinase 4): ISO PMID:15097232 | susceptibility, ISO PMID:15097232
- Mir126a (microRNA 126a): ISO PMID:24794206
- Ffar2 (free fatty acid receptor 2): ISO from CTD PMID:34453990
- Fto (FTO alpha-ketoglutarate dependent dioxygenase): ISO PMID:23691120

Shown not to apply (1):
- Acsm3 (acyl-CoA synthetase medium-chain family member 3): no association, ISO PMID:11592044

Identifier: DOID:10825
Synonyms: EHT; idiopathic hypertension; primary hypertension
Parent terms: is a hypertension
